GO term: ATP:ADP antiporter activity
Species: Xenopus laevis
Database: Gene Ontology annotations
Description: Catalysis of the reaction: ATP(out) + ADP(in) = ATP(in) + ADP(out).
Identifier: GO:0005471
Synonyms: adenine nucleotide translocase; ADP/ATP carrier protein; ADP/ATP translocase; ATP/ADP exchange; ATP/ADP exchanger
Parent terms: is a ATP transmembrane transporter activity; is a ADP transmembrane transporter activity; is a antiporter activity
Aspect: molecular function
Evidence codes: IEA electronic annotation

Genes annotated directly: enables, IEA (5):
- slc25a4.L (solute carrier family 25 member 4 L homeolog)
- slc25a4.S (solute carrier family 25 member 4 S homeolog)
- slc25a47.L (solute carrier family 25 member 47 L homeolog)
- slc25a5.L (solute carrier family 25 member 5 L homeolog)
- slc25a5.S (solute carrier family 25 member 5 S homeolog)
